cysteine-type endopeptidase inhibitor activity involved in apoptotic process
Xenopus tropicalis, Gene Ontology annotations

Binds to and stops, prevents or reduces the activity of a cysteine-type endopeptidase involved in the apoptotic process.

Identifier: GO:0043027
Parent terms: is a cysteine-type endopeptidase regulator activity involved in apoptotic process
Aspect: molecular function
Evidence codes: IBA biological aspect of ancestor; IEA electronic annotation; ISS sequence or structural similarity

Genes annotated directly (5):
- naip.2 (NLR family apoptosis inhibitory protein gene 2): enables, IEA
- naip.3 (NLR family apoptosis inhibitory protein gene 3): enables, IEA
- naip (NLR family apoptosis inhibitory protein): enables, IEA
- xiap (X-linked inhibitor of apoptosis): enables, ISS
- tnfaip8 (TNF alpha induced protein 8): enables, ISS; IBA

Genes annotated directly: enables, IBA (5):
LOC100492519 LOC100490339 birc7 birc2 LOC101733194
